# TCF12_MCF-7_hg19_2

Organism: Homo sapiens
Source: Harmonizome dataset ENCODE Transcription Factor Binding Site Profiles
Set type: transcription factor binding site profile
Association: gene-transcription factor binding site profile associations by binding of transcription factor near transcription start site of gene in cell line
Measurement: transcription factor DNA-binding by ChIP-seq

Genes (117):
PA2G4P4, H4C8, RNU11, MIR191, MACROD1, SIGLEC5, CITED2, ARHGEF6, NR2F2, NT5DC3, SRI, TMEM205, SSR4P1, GTF3C3, CRNDE, SERPINA3, PRSS27, H2BC4, GSTP1, C1QTNF6, ANKRD2, GMDS, ESRP2, TMPRSS11F, LOC647323,
RHOD, AGR3, FOXJ3, KCNG3, CLDN4, F7, TFF1, SNORA11B, CCNP, DALRD3, SLC37A3, LY6D, TFF3, FMN1, OVOL2, TMEM105, TPD52L1, FKBP4, ANKRD1, MIR4429, CEACAM22P, MS4A7, ERLN, MIR4492, LINC00862,
NR0B2, ADARB1, H2AC6, MPST, DMPK, TCIRG1, TARP, MACC1, ZNF467, CUEDC1, GPRC5A, PTPRE, CRKL, TBL1X, CCDC159, RBL2, HIBADH, HBP1, LSMEM1, ROPN1B, RNF223, PRR15L, EPS8, TST, VIPR1,
SYT8, LOC100130264, PRSS22, FOXA1, GREB1, BCL9L, BATF, ZBTB7B, NDUFAF3, DSCAM-AS1, GOLGA7B, PTK6, SERTAD3, SPTSSB, EPCAM, MIR3193, ANXA3, MIR4648, TRIB1, DOK7, BNC1, WDR74, DKFZP434J0226, MRPL34, NFE2L2,
CLDN24, CLPSL1, CST6, PDZK1, MIR425, MISP, CCN5, SULT2B1, FKBP2, HES1, ZFP62, GRHL2, SLC45A4, SACK1A, SEMA3B, KCNJ13, ITGB2
